Set: regulation of phosphatase activity (GO:0010921)
Species: Drosophila melanogaster
Database: FlyEnrichr library GO Biological Process 2018
Set type: genes annotated to a Gene Ontology biological process

Genes (11):
CG12620, CG14689, CG31391, CG31467, CG32812, CG6380, CG9578, I-2, Mbs, rush, uri
